Organism: Homo sapiens
Source: Probes & Drugs

Targets (12):
- ADRA2A (adrenoceptor alpha 2A): biochemical pActivity 5.37
- DRD2 (dopamine receptor D2): cellular pActivity 6.66
- DRD3 (dopamine receptor D3): cellular pActivity 7.68
- ADRA1A (adrenoceptor alpha 1A): biochemical pActivity 5.28
- ADRA2C (adrenoceptor alpha 2C): biochemical pActivity 5.37
- ADRA1D (adrenoceptor alpha 1D): biochemical pActivity 5.28
- CHRM2 (cholinergic receptor muscarinic 2): biochemical pActivity 5.14
- HTR3A (5-hydroxytryptamine receptor 3A): biochemical pActivity 5.4
- CHRM1 (cholinergic receptor muscarinic 1): biochemical pActivity 5.27
- DRD4 (dopamine receptor D4): cellular pActivity 8.68
- ADRA2B (adrenoceptor alpha 2B): biochemical pActivity 5.37
- ADRA1B (adrenoceptor alpha 1B): biochemical pActivity 5.28

Compound: YM-43611
